Organism: Homo sapiens
Source: ChEA3 tissue library, breast
Content: genes co-expressed with the factor in samples of this tissue

Co-expressed genes (300):
EP300, CREBBP, SRCAP, PRDM2, ARID1A, PRRC2C, KMT2A, KMT2E, MED12, ZNF609, ANKRD17, SCAF4, KMT2D, SRRM1, NUP214, NFAT5, AKAP13, RBM33, ZNF142, RERE, GPATCH8, SRRM2, UBR4, CHD2, YLPM1,
SAMD4B, BRD10, ASH1L, NIPBL, RREB1, SPDYE5, SCMH1, ATN1, SPDYE16, RP11-1277A3.2, ANKRD11, KMT2B, UBN2, PHACTR4, WASF2, SPDYE1, HIVEP1, RP11-384K6.6, ATF7IP, RP11-274B21.2, NCOR2, HIVEP2, KANSL1, NPIPB4, NCOR1,
BOD1L1, ARID1B, KDM6B, RP11-274B21.1, AFDN, PPP1R12B, CICP14, ANKHD1, SMG1, SETD2, ITSN2, SKI, CIC, LPP, MLXIP, PDPK2P, GATAD2B, OBSCN, SYNE2, KIAA1217, ZSWIM8, HCFC1, ATF7, ERC1, R3HDM2,
SMARCA2, KIF1B, ZNF292, PPRC1, HDAC4, ZNF592, CLIP1, DOT1L, MYSM1, PHF21A, MT-ND5, EP400, AAK1, CHD7, PKD1P6, TCF7L2, FHIP1A, PHF12, CABIN1, JMJD1C, CRTC3, WNK2, ATXN7L1, ZC3H13, BRD4,
DNHD1, ATXN2, SPDYE2, PHLPP1, SYNE3, MEF2D, BAZ2B, TCF20, FOXJ2, ARHGEF10L, SZT2, NCOA1, WDTC1, AHDC1, ACIN1, TTLL4, SRSF4, TUBGCP6, ETV6, NCOA6, PRR12, VPS13D, ZMIZ1, ZNF236, RP11-33O4.2,
GOLGB1, SP2, NFIC, BICRA, NCKAP5, SETD5, GCC2, MAU2, SH3BP2, PKD1, FOXJ3, RGPD6, PI4KAP2, RP11-368M16.9, KMT2C, MACF1, RP11-1212A22.1, PRR14L, PRKD2, LATS1, ZNF384, RESF1, HSPE1P28, BTBD6P1, MTF1,
BRD1, INO80D, MAST2, HECTD4, TICAM1, KCNC4, LENG8, WNK1, PTPN23, KIAA1671, DENND2B, PLEKHG1, MDN1, FAM157A, PRRC2B, FOXO3, COL27A1, SETD1A, BDP1, NKTR, MAML2, ATG2A, PPARD, TRRAP, PLEKHM2,
TCF7L1, TNRC6C, MARF1, RAI1, AP000347.2, ZFP36L1, PNISR, RP11-206L10.2, NFIX, SOS1, HERC1, PTPRF, AUTS2, CAMTA2, NISCH, SETBP1, RAPGEF1, SPDYE6, SETD1B, SOX10, SIPA1L3, ZC3H7B, MTCL2, EIF4ENIF1, AKAP9,
MICAL3, PHIP, TOB2, ZMIZ2, POM121C, MGRN1, PUM1, RNPC3, TNRC18, CHD9, NPIPB5, SPDYE3, HERC2, NOL4L, USF3, NPIPB3, MYO9B, BPTF, KLHL22, POM121, HUWE1, UBAP2, AKNA, PER2, CASZ1,
ATRX, CACHD1, ANKS1A, MLLT10, RP11-958N24.1, ITPKB, CFLAR, MYBBP1A, AFF1, MTRNR2L6, POGZ, ZSWIM4, MTMR3, NBPF12, MAST4, PLEKHG2, ARHGAP17, ARHGEF34P, MROH1, INTS1, SYMPK, TRIM56, TBKBP1, CEP104, JMY,
ZNF608, RNF216, VANGL2, RP11-514P8.6, SHANK2, MAP3K6, MT-ND4L, AGO4, RP11-367O10.1, ZNF827, RP11-848G14.5, RP11-123N4.4, DST, ATXN2L, STAG3, SF1, KDM5A, N4BP1, MRTFB, CBX7, STAG3L3, PRMT2IP, GGA3, PPP1R10, ANKRD36,
NOTCH3, USP36, MLLT6, CYLD, BUB1B-PAK6, SELENON, TULP4, H6PD, MAPKBP1, ANKHD1-EIF4EBP3, SMG6, TNRC6A, BCORL1, HIPK2, MAF, NFATC3, JMJD7-PLA2G4B, SFT2D2, ARAP1, PELI1, POLR2A, ZNF655, GGA1, ZBTB17, DTNB

Transcription factor: SPEN (spen family transcriptional repressor)
